Organism: Danio rerio
Source: ZFIN single-gene phenotypes, by affected structure or process
Aspect: zebrafish anatomy

Genes whose perturbation gives this phenotype (1):
- chst6 (carbohydrate sulfotransferase 6): (degenerate) chst6<ibg1/ibg1> (AB) ZDB-PUB-241207-2; (degenerate) chst6<ibg2/ibg2> (AB) ZDB-PUB-241207-2; (degenerate) chst6<ibg3/ibg3> (AB) ZDB-PUB-241207-2

Phenotype: Descemet's membrane
Acellular anatomical structure composed of collagen, Descemet's membrane is secreted as a basement membrane of the corneal endothelium.  Located between the stroma and the corneal endothelium, it is approximately 0.15 micrometer thick at 6 months post-fertilization.
Identifier: ZFA:0001686
Synonyms: posterior limiting membrane
Parent terms: is a anatomical entity; is a acellular anatomical structure; part of cornea
